Organism: Caenorhabditis elegans
Source: WormEnrichr library Anatomy GeneRIF
Set type: genes linked to the term through PubMed papers that mention both

Genes (20):
ast-1, crt-1, glit-1, hlh-11, pfn-1, rft-1, rft-2, rnf-1, sax-3, shn-1, tax-6, tbx-2, tol-1, tyra-2, unc-119, unc-51, unc-6, unc-61, unc-73, zag-1

Set: pharyngeal nerve
